Organism: Homo sapiens
Source: DSigDB
Evidence: approved drug, PubChem bioassay activity

Targets (2):
- THRA (thyroid hormone receptor alpha)
- THRB (thyroid hormone receptor beta)

Compound: Levothyroxine sodium
